# oxidoreductase activity, acting on the CH-OH group of donors, NAD or NADP as acceptor

Organism: Escherichia coli K-12
Source: Gene Ontology annotations
Aspect: molecular function
Evidence codes: IBA biological aspect of ancestor; IDA direct assay; IEA electronic annotation; ISS sequence or structural similarity

Catalysis of an oxidation-reduction (redox) reaction in which a CH-OH group acts as a hydrogen or electron donor and reduces NAD+ or NADP.

Genes annotated directly (14):
- ahr (NADPH-dependent aldehyde reductase Ahr): enables, IEA; IBA
- dkgA (methylglyoxal reductase DkgA): enables, IDA PMID:16077126; IEA
- eutG (putative alcohol dehydrogenase EutG): enables, IDA PMID:22731523; IEA
- gpr (L-glyceraldehyde 3-phosphate reductase): enables, IDA PMID:18620424; IEA
- hcxA (hydroxycarboxylate dehydrogenase A): enables, IDA PMID:27941785; IBA; IEA
- kduD (2-keto-3-deoxy-D-gluconate dehydrogenase): enables, IDA PMID:24509771; IBA
- lgoD (L-galactonate oxidoreductase): enables, IDA PMID:24861318; IEA; ISS PMID:17088549
- yahK (aldehyde reductase, NADPH-dependent): enables, IEA; IBA
- ycjQ (D-guloside 3-dehydrogenase): enables, IDA PMID:30742415
- ycjS (D-glucoside 3-dehydrogenase): enables, IDA PMID:30742415; IBA
- ydfI (putative oxidoreductase YdfI): enables, IBA; IEA
- yeiQ (putative oxidoreductase YeiQ): enables, IBA; IEA
- yiaK (2,3-diketo-L-gulonate reductase): enables, IDA PMID:14718529; IEA
- yihU (3-sulfolactaldehyde reductase): enables, IBA; IEA

Genes annotated directly: enables, IEA (40):
- yiaY (L-threonine dehydrogenase)
- hisD (histidinal/histidinol dehydrogenase)
- ghrB (glyoxylate reductase)
- yqhD (NADPH-dependent aldehyde reductase YqhD)
- pdxB (erythronate-4-phosphate dehydrogenase)
- wecC (UDP-N-acetyl-D-mannosamine dehydrogenase)
- ldhA (D-lactate dehydrogenase)
- ygbJ (putative L-threonate dehydrogenase)
- dkgB (methylglyoxal reductase DkgB)
- ghrA (glyoxylate/hydroxypyruvate reductase A)
- melA (alpha-galactosidase)
- panE (2-dehydropantoate 2-reductase)
- gpsA (glycerol-3-phosphate dehydrogenase)
- fadB (multifunctional enoyl-CoA hydratase, 3-hydroxyacyl-CoA epimerase, Delta(3)-cis- Delta(2)-trans-enoyl-CoA isomerase, L-3-hydroxyacyl-CoA dehydrogenase)
- gnd (6-phosphogluconate dehydrogenase, decarboxylating)
- frmA (S-(hydroxymethyl)glutathione dehydrogenase)
- yphC (putative zinc-binding dehydrogenase YphC)
- gatD (galactitol-1-phosphate 5-dehydrogenase)
- mtlD (mannitol-1-phosphate 5-dehydrogenase)
- ugd (UDP-glucose 6-dehydrogenase)
- maeB (malate dehydrogenase (oxaloacetate-decarboxylating) (NADP(+)))
- fadJ (multifunctional 3-hydroxyacyl-CoA dehydrogenase/3-hydroxyacyl-CoA epimerase/enoyl-CoA hydratase FadJ)
- uxaB (tagaturonate reductase)
- paaH (3-hydroxyadipyl-CoA dehydrogenase)
- ydjJ (putative zinc-binding dehydrogenase YdjJ)
- maeA (malate dehydrogenase (oxaloacetate-decarboxylating))
- garR (tartronate semialdehyde reductase)
- leuB (3-isopropylmalate dehydrogenase)
- ydfG (3-hydroxy acid dehydrogenase YdfG)
- uxuB (D-mannonate oxidoreductase)
- mdh (malate dehydrogenase)
- serA (phosphoglycerate dehydrogenase)
- glxR (tartronate semialdehyde reductase 2)
- adhP (ethanol dehydrogenase/alcohol dehydrogenase)
- arnA (fused UDP-4-amino-4-deoxy-L-arabinose formyltransferase/UDP-glucuronate dehydrogenase)
- dmlA (D-malate/3-isopropylmalate dehydrogenase (decarboxylating))
- icd (isocitrate dehydrogenase)
- fucO (L-1,2-propanediol oxidoreductase)
- chbF (monoacetylchitobiose-6-phosphate hydrolase)
- tdh (threonine dehydrogenase)

Genes annotated directly: enables, IBA (4):
- fabG (3-oxoacyl-)
- srlD (sorbitol-6-phosphate 2-dehydrogenase)
- ygcW (putative deoxygluconate dehydrogenase)
- yghA (NADP(+)-dependent aldehyde reductase)

Further genes annotated to more specific terms (37):
adhE, allD, aroE, dxr, fadI, fcl, gldA, guaB, hcxB, hdhA, idnD, idnO, ilvC, lldD, metL, pdxA, pdxI, rfbD, ribD, rutE, tas, thrA, ucpA, ybbO, ydgJ,
ydiB, ydiJ, ydjG, yeaE, ygcU, ygfF, yggP, yhhX, ykgE, ykgF, ykgG, zwf

Identifier: GO:0016616
Parent terms: is a oxidoreductase activity, acting on CH-OH group of donors
Child terms with annotated genes: (3S)-3-hydroxyacyl-CoA dehydrogenase (NAD+) activity (4); 3-isopropylmalate dehydrogenase activity (2); IMP dehydrogenase activity (1); UDP-glucose 6-dehydrogenase activity (1); 3-oxoacyl-[acyl-carrier-protein] reductase (NADPH) activity (1); glucose-6-phosphate dehydrogenase activity (1); histidinol dehydrogenase activity (1); homoserine dehydrogenase activity (2); isocitrate dehydrogenase [NAD(P)+] activity (1); ketol-acid reductoisomerase activity (1); malate dehydrogenase (decarboxylating) (NAD+) activity (1); malate dehydrogenase (decarboxylating) (NADP+) activity (1); phosphogluconate dehydrogenase (decarboxylating) activity (1); phosphoglycerate dehydrogenase activity (1); shikimate 3-dehydrogenase (NADP+) activity (2); 3-hydroxyisobutyrate dehydrogenase activity (1); 2-dehydropantoate 2-reductase activity (2); 2-deoxy-D-gluconate 3-dehydrogenase activity (1); 2-hydroxy-3-oxopropionate reductase activity (2); 3-hydroxybutyryl-CoA dehydrogenase activity (1); 5-amino-6-(5-phosphoribosylamino)uracil reductase activity (1); L-threonine 3-dehydrogenase activity (4); dTDP-4-dehydrorhamnose reductase activity (1); fructuronate reductase activity (1); galactitol-1-phosphate 5-dehydrogenase activity (1); gluconate 2-dehydrogenase (NADP+) activity (1); gluconate 5-dehydrogenase [NAD(P)+] activity (1); glycerol dehydrogenase (NAD+) activity (1); lactaldehyde reductase activity (1); mannitol-1-phosphate 5-dehydrogenase activity (1); sorbitol-6-phosphate 2-dehydrogenase activity (1); tagaturonate reductase activity (1); tartrate dehydrogenase activity (1); ureidoglycolate dehydrogenase activity (1); hydroxypyruvate reductase [NAD(P)H] activity (2); alcohol dehydrogenase [NAD(P)+] activity (20); (R)-aminopropanol dehydrogenase activity (1); acetoin dehydrogenase (NAD+) activity (1); methylglyoxal reductase (NADH) activity (1); L-malate dehydrogenase (NAD+) activity (1); quinate 3-dehydrogenase (NAD+) activity (1); 1-deoxy-D-xylulose-5-phosphate reductoisomerase activity (1); serine 3-dehydrogenase activity (1); 4-phosphoerythronate dehydrogenase activity (1); steroid dehydrogenase activity, acting on the CH-OH group of donors, NAD or NADP as acceptor (2); 3-hydroxypropionate dehydrogenase (NADP+) activity (2); D-malate dehydrogenase (decarboxylating) (NAD+) activity (1); 2-dehydro-3-deoxy-D-gluconate 5-dehydrogenase activity (1); (R)-4-hydroxyphenyllactate dehydrogenase (NADP+) activity (1); 3-dehydro-L-gulonate 2-dehydrogenase activity (1); 4-hydroxybutyrate dehydrogenase activity (1); allyl-alcohol dehydrogenase activity (1); aryl-alcohol dehydrogenase (NADP+) activity (1); glucose 1-dehydrogenase [NAD(P)+] activity (1); glycerol-3-phosphate dehydrogenase [NAD(P)+] activity (1); 4-hydroxythreonine-4-phosphate dehydrogenase activity (1); L-idonate 5-dehydrogenase [NAD(P)+] activity (1); GDP-L-fucose synthase activity (1); (2R)-2-hydroxyacid dehydrogenase (NADP+) activity (1); 2,5-didehydrogluconate reductase activity (1)
